Organism: Mus musculus
Source: Alliance of Genome Resources disease annotations
Further genes annotated only to more specific terms: 335
Evidence codes: IEA electronic annotation; TAS traceable author statement

Associated genes (74):
- Abat (4-aminobutyrate aminotransferase): marker via orthology, IEA based on Abat (Rno)
- Abcc8 (ATP-binding cassette, sub-family C member 8): marker via orthology, IEA based on Abcc8 (Rno)
- Abcc9 (ATP-binding cassette, sub-family C member 9): marker via orthology, IEA based on Abcc9 (Rno)
- Adcyap1 (adenylate cyclase activating polypeptide 1): implicated via orthology, IEA based on Adcyap1 (Rno)
- Bad (BCL2-associated agonist of cell death): implicated via orthology, IEA based on Bad (Rno)
- Bdnf (brain derived neurotrophic factor): implicated via orthology, IEA based on BDNF (Hsa)
- Becn1 (beclin 1, autophagy related): marker via orthology, IEA based on Becn1 (Rno)
- Casp3 (caspase 3): implicated via orthology, IEA based on Casp3 (Rno)
- Casp9 (caspase 9): marker via orthology, IEA based on Casp9 (Rno)
- Cnr1 (cannabinoid receptor 1): implicated via orthology, IEA based on Cnr1 (Rno)
- Comt (catechol-O-methyltransferase): implicated via orthology, IEA based on Comt (Rno)
- Csf2 (colony stimulating factor 2 (granulocyte-macrophage)): implicated via orthology, IEA based on Csf2 (Rno)
- Cx3cl1 (C-X3-C motif chemokine ligand 1): marker via orthology, IEA based on Cx3cl1 (Rno)
- Cx3cr1 (C-X3-C motif chemokine receptor 1): implicated via orthology, IEA based on Cx3cr1 (Rno)
- Drd2 (dopamine receptor D2): implicated via orthology, IEA based on Drd2 (Rno)
- Drd3 (dopamine receptor D3): implicated via orthology, IEA based on Drd3 (Rno)
- Egfr (epidermal growth factor receptor): marker via orthology, IEA based on Egfr (Rno)
- Eno2 (enolase 2, gamma neuronal): marker via orthology, IEA based on Eno2 (Rno)
- Esr1 (estrogen receptor 1 (alpha)): implicated via orthology, IEA based on Esr1 (Rno)
- Fgf2 (fibroblast growth factor 2): implicated via orthology, IEA based on FGF2 (Hsa)
- Fkbp1a (FK506 binding protein 1a): marker via orthology, IEA based on Fkbp1a (Rno)
- Gba1 (glucosylceramidase beta 1): implicated via orthology, IEA based on GBA1 (Hsa)
- Gch1 (GTP cyclohydrolase 1): implicated via orthology, IEA based on GCH1 (Hsa), Gch1 (Rno)
- Gdnf (glial cell line derived neurotrophic factor): implicated via orthology, IEA based on GDNF (Hsa), Gdnf (Rno) | marker via orthology, IEA based on Gdnf (Rno)
- Gfra1 (glial cell line derived neurotrophic factor family receptor alpha 1): marker via orthology, IEA based on Gfra1 (Rno)
- Gfra2 (glial cell line derived neurotrophic factor family receptor alpha 2): marker via orthology, IEA based on Gfra2 (Rno)
- Gja1 (gap junction protein, alpha 1): implicated via orthology, IEA based on Gja1 (Rno)
- Grm8 (glutamate receptor, metabotropic 8): implicated via orthology, IEA based on Grm8 (Rno)
- Gsk3a (glycogen synthase kinase 3 alpha): marker via orthology, IEA based on Gsk3a (Rno)
- Gsr (glutathione reductase): marker via orthology, IEA based on Gsr (Rno)
- Hmox1 (heme oxygenase 1): marker via orthology, IEA based on Hmox1 (Rno)
- Hspa1a (heat shock protein family A (Hsp70) member 1A): implicated via orthology, IEA based on HSPA1A (Hsa)
- Hspa9 (heat shock protein family A (Hsp70) member 9): marker via orthology, IEA based on Hspa9 (Rno)
- Il1b (interleukin 1 beta): implicated via orthology, IEA based on Il1b (Rno)
- Ireb2 (iron responsive element binding protein 2): marker via orthology, IEA based on IREB2 (Hsa), Ireb2 (Rno)
- Kcnj11 (potassium inwardly rectifying channel, subfamily J, member 11): marker via orthology, IEA based on Kcnj11 (Rno)
- Kcnj8 (potassium inwardly-rectifying channel, subfamily J, member 8): marker via orthology, IEA based on Kcnj8 (Rno)
- Lrrk2 (leucine-rich repeat kinase 2): implicated via orthology, IEA based on LRRK2 (Hsa)
- Lyn (Lyn proto-oncogene, Src family tyrosine kinase): marker via orthology, IEA based on Lyn (Rno)
- Manf (mesencephalic astrocyte-derived neurotrophic factor): implicated via orthology, IEA based on MANF (Hsa)
- Mapk8 (mitogen-activated protein kinase 8): implicated via orthology, IEA based on Mapk8 (Rno)
- Mapt (microtubule-associated protein tau): implicated via orthology, IEA based on Mapt (Rno)
- Mettl3 (methyltransferase 3, N6-adenosine-methyltransferase complex catalytic subunit): implicated, TAS (Mettl3<em1Sxiao>) PMID:41842966
- Mmp3 (matrix metallopeptidase 3): marker via orthology, IEA based on Mmp3 (Rno)
- mt-Co1 (cytochrome c oxidase I, mitochondrial): marker via orthology, IEA based on Mt-co1 (Rno)
- Ndufs3 (NADH:ubiquinone oxidoreductase core subunit S3): marker via orthology, IEA based on Ndufs3 (Rno)
- Nfkb2 (nuclear factor of kappa light polypeptide gene enhancer in B cells 2, p49/p100): implicated via orthology, IEA based on Nfkb2 (Rno)
- Ngf (nerve growth factor): marker via orthology, IEA based on Ngf (Rno)
- Ngfr (nerve growth factor receptor (TNFR superfamily, member 16)): marker via orthology, IEA based on Ngfr (Rno)
- Nos1 (nitric oxide synthase 1, neuronal): marker via orthology, IEA based on Nos1 (Rno)
- Nr4a2 (nuclear receptor subfamily 4, group A, member 2): marker via orthology, IEA based on Nr4a2 (Rno)
- Ntrk1 (neurotrophic tyrosine kinase, receptor, type 1): implicated via orthology, IEA based on Ntrk1 (Rno)
- Ntrk2 (neurotrophic tyrosine kinase, receptor, type 2): implicated via orthology, IEA based on Ntrk2 (Rno)
- Park7 (Parkinson disease (autosomal recessive, early onset) 7): implicated via orthology, IEA based on PARK7 (Hsa), Park7 (Rno) | marker via orthology, IEA based on Park7 (Rno)
- Pde1b (phosphodiesterase 1B, Ca2+-calmodulin dependent): marker via orthology, IEA based on Pde1b (Rno)
- Pdyn (prodynorphin): marker via orthology, IEA based on Pdyn (Rno)
- Pink1 (PTEN induced putative kinase 1): implicated via orthology, IEA based on Pink1 (Rno)
- Ptgs2 (prostaglandin-endoperoxide synthase 2): implicated via orthology, IEA based on Ptgs2 (Rno)
- Rela (Rela proto-oncogene, NFKB subunit): implicated via orthology, IEA based on Rela (Rno)
- Ret (ret proto-oncogene): marker via orthology, IEA based on Ret (Rno)
- Rgs9 (regulator of G-protein signaling 9): marker via orthology, IEA based on Rgs9 (Rno)
- Shh (sonic hedgehog signaling molecule): implicated via orthology, IEA based on Shh (Rno)
- Slc11a2 (solute carrier family 11 (proton-coupled divalent metal ion transporters), member 2): implicated via orthology, IEA based on Slc11a2 (Rno)
- Slc17a8 (solute carrier family 17 (sodium-dependent inorganic phosphate cotransporter), member 8): marker via orthology, IEA based on Slc17a8 (Rno)
- Slc6a3 (solute carrier family 6 (neurotransmitter transporter, dopamine), member 3): marker via orthology, IEA based on Slc6a3 (Rno)
- Slc6a4 (solute carrier family 6 (neurotransmitter transporter, serotonin), member 4): marker via orthology, IEA based on Slc6a4 (Rno)
- Src (src proto-oncogene, non-receptor tyrosine kinase): implicated via orthology, IEA based on Src (Rno)
- Th (tyrosine hydroxylase): implicated via orthology, IEA based on TH (Hsa) | marker via orthology, IEA based on Th (Rno)
- Tnfrsf1b (tumor necrosis factor receptor superfamily, member 1b): implicated via orthology, IEA based on TNFRSF1B (Hsa)
- Ucn (urocortin): implicated via orthology, IEA based on Ucn (Rno)
- Uqcrc1 (ubiquinol-cytochrome c reductase core protein 1): implicated via orthology, IEA based on UQCRC1 (Hsa)
- Vdac1 (voltage-dependent anion channel 1): marker via orthology, IEA based on VDAC1 (Hsa)
- Vhl (von Hippel-Lindau tumor suppressor): implicated via orthology, IEA based on Vhl (Rno)
- Vip (vasoactive intestinal polypeptide): implicated via orthology, IEA based on Vip (Rno)

Disease: Parkinsonism
A movement disorder that is characterized by disturbances of balance, gait and posture.
Identifier: DOID:0080855
Synonyms: autosomal dominant juvenile Parkinson disease; autosomal dominant juvenile parkinsonism; Autosomal Recessive Juvenile Parkinson Disease; Autosomal Recesssive Juvenile Parkinsonism; Chromosome 6 Linked Autosomal Recessive Parkinsonism; EPDF
Parent terms: is a movement disease; is a basal ganglia disease
Child terms with annotated genes: Perry syndrome (2); X-linked female-restricted neurodegenerative disorder with Parkinsonism and cognitive impairment (1); X-linked parkinsonism-spasticity syndrome (1); Lewy body dementia (23); secondary Parkinson disease (1); Parkinson's disease (351)
